GO term: proteasome regulatory particle
Species: Nakaseomyces glabratus CBS 138
Database: Gene Ontology annotations
Description: A multisubunit complex, which caps one or both ends of the proteasome core complex. This complex recognizes and unfolds ubiquitinated proteins, and translocates them to the proteasome core complex.
Identifier: GO:0005838
Synonyms: PA700-dependent proteasome activator
Parent terms: is a protein-containing complex; part of proteasome accessory complex
Child terms with annotated genes: proteasome regulatory particle, base subcomplex (3); proteasome regulatory particle, lid subcomplex (2)
Aspect: cellular component
Evidence codes: IEA electronic annotation

Genes annotated directly: part of, IEA (4):
CAGL0J00605g, CAGL0A04807g, CAGL0K08866g, CAGL0I04884g

Further genes annotated to more specific terms (4):
- CAGL0K09526g
- CAGL0L09152g
- RPN10 (proteasome regulatory particle base subunit RPN10)
- CAGL0A02750g
